Organism: Homo sapiens
Source: Enrichr library Rare Diseases AutoRIF Gene Lists
Set type: genes associated with a disease
Resource: https://amp.pharm.mssm.edu/geneshot/

Genes (18):
ARHGEF1, ARHGEF9, CD46, CSF1R, ECD, GLRA1, GLRB, GPHN, GSK3B, HPX, IGLON5, LGI1, MAL, RHO, SLC6A5, SLC6A9, TG, TSEN54

Set: Hyperekplexia hereditary
